Organism: Mus musculus
Source: Mouse Genome Informatics, Mammalian Phenotype annotations of single-gene genotypes

Genes whose perturbation gives this phenotype (86):
- Vdr (vitamin D (1,25-dihydroxyvitamin D3) receptor): Vdr<tm1Mbd>/Vdr<tm1Mbd> PMID:12122115
- Akr1b1 (aldo-keto reductase family 1 member B): Akr1b1<tm1Skc>/Akr1b1<tm1Skc> PMID:10913167; Akr1b1<tm1Tona>/Akr1b1<tm1Tona> PMID:11032718
- Slc14a1 (solute carrier family 14 (urea transporter), member 1): Slc14a1<tm1Ask>/Slc14a1<tm1Ask> PMID:11792714
- Ctsa (cathepsin A): Ctsa<tm1.1Avps>/Ctsa<tm1.1Avps> PMID:18391110
- Kcnj10 (potassium inwardly-rectifying channel, subfamily J, member 10): Kcnj10<tm1Lst>/Kcnj10<tm1Lst> PMID:19420365
- Slc4a1 (solute carrier family 4 (anion exchanger), member 1): Slc4a1<tm1Llp>/Slc4a1<tm1Llp> PMID:17409310
- Aqp3 (aquaporin 3): Aqp3<tm1Ask>/Aqp3<tm1Ask> PMID:10737773
- Gcg (glucagon): Gcg<tm1Yhys>/Gcg<tm1Yhys> PMID:19819987
- Clcn5 (chloride channel, voltage-sensitive 5): Clcn5<tm1Tjj>/Y PMID:11099045; Clcn5<tm1Gug>/Y PMID:11115837; Clcn5<tm2.1Tjj>/Y PMID:20430975
- Slc4a11 (solute carrier family 4, sodium bicarbonate transporter-like, member 11): Slc4a11<tm1Boet>/Slc4a11<tm1Boet> PMID:20185830
- Hnf1a (HNF1 homeobox A): Hnf1a<tm1Mya>/Hnf1a<tm1Mya> PMID:8598044; Hnf1a<tm1.1Ylee>/Hnf1a<tm1.1Ylee> PMID:9566924; Hnf1a<tm2Mya>/Hnf1a<tm2Mya> PMID:8598044
- Hprt1 (hypoxanthine phosphoribosyltransferase 1): Hprt1<tm1(Ins2-HBEGF)Herr>/Y PMID:20364121
- Psap (prosaposin): Psap<tm1Juma>/Psap<tm1Juma> PMID:15345707
- Lep (leptin): Lep<ob>/Lep<ob> PMID:4588246; Lep<m1Yst>/Lep<m1Yst> PMID:21151569
- Clcnkb (chloride channel, voltage-sensitive Kb): Clcnkb<em1Haca>/Clcnkb<em1Haca> PMID:27421685; Clcnkb<tm1.1Doel>/Clcnkb<tm1.1Doel> PMID:27335120
- Tfcp2l1 (transcription factor CP2-like 1): Tfcp2l1<Gt(pLSABetageo)1Sjt>/Tfcp2l1<Gt(pLSABetageo)1Sjt> PMID:17079272
- Irs2 (insulin receptor substrate 2): Irs2<tm1Mfw>/Irs2<tm1Mfw> PMID:9495343
- Sctr (secretin receptor): Sctr<tm1Bkcc>/Sctr<tm1Bkcc> PMID:17283064
- Drd2 (dopamine receptor D2): Drd2<tm1Low>/Drd2<tm1Low> PMID:11566895
- Afmid (arylformamidase): Afmid<tm1a(EUCOMM)Wtsi>/Afmid<tm1a(EUCOMM)Wtsi> PMID:26432886
- Ace (angiotensin I converting enzyme): Ace<tm1Keb>/Ace<tm1Keb> PMID:8642790; Ace<tm2Keb>/Ace<tm2Keb> PMID:9153279; Ace<tm9Keb>/Ace<tm9Keb> PMID:21115616
- Cltrn (collectrin, amino acid transport regulator): Cltrn<tm1.1Pngr>/Cltrn<tm1.1Pngr> PMID:17167413; Cltrn<tm1Thu>/Y PMID:16985211
- Aprt (adenine phosphoribosyl transferase): Aprt<tm1Jat>/Aprt<tm1Jat> PMID:9689017
- Mpv17 (MpV17 mitochondrial inner membrane protein): Mpv17/Mpv17 PMID:10673153
- Wwtr1 (WW domain containing transcription regulator 1): Wwtr1<tm1Hku>/Wwtr1<tm1Hku> PMID:18172001
- p23-ST1: p23-ST1/p23-ST1 PMID:19924295
- Lin7c (lin-7 homolog C, crumbs cell polarity complex component): Lin7c<tm1Dsb>/Lin7c<tm1Dsb> PMID:17923534
- urehr1: urehr1/urehr1 PMID:17264314
- Kcnj1 (potassium inwardly-rectifying channel, subfamily J, member 1): Kcnj1<tm1Ges>/Kcnj1<tm1Ges> PMID:12122007
- Aqp2 (aquaporin 2): Aqp2<tm1Ask>/Aqp2<tm1Ask> PMID:11035038; Aqp2<F204V>/Aqp2<F204V> PMID:16121255; Aqp2<cph>/Aqp2<cph> PMID:16641094; 2 more
- Pik3c2a (phosphatidylinositol-4-phosphate 3-kinase catalytic subunit type 2 alpha): Pik3c2a<Gt(OST288105)Lex>/Pik3c2a<Gt(OST288105)Lex> PMID:20974805
- Ins2 (insulin II): Ins2<Akita>/Ins2<+> PMID:9133560; Ins2<em#Arak>/Ins2<+> PMID:32699230
- Cd63 (CD63 antigen): Cd63<tm1Psa>/Cd63<tm1Psa> PMID:19075008
- Lepr (leptin receptor): Lepr<Tg(Mth11)1Aig>/Lepr<Tg(Mth11)1Aig> PMID:10708583; Lepr<db>/Lepr<db> PMID:5918576; Lepr<db-ad>/Lepr<db-ad>
- Atp6v0a4 (ATPase, H+ transporting, lysosomal V0 subunit A4): Atp6v0a4<tm1.1Fekf>/Atp6v0a4<tm1.1Fekf> PMID:22872862
- Slc5a2 (solute carrier family 5 (sodium/glucose cotransporter), member 2): Slc5a2<tm1Lex>/Slc5a2<tm1Lex> PMID:20616166
- Adcy6 (adenylate cyclase 6): Adcy6<tm1Yich>/Adcy6<tm1Yich> PMID:20466003; Adcy6<tm2Yich>/Adcy6<tm2Yich> PMID:20466003
- Ren1 (renin 1 structural): Ren1<tm1Tkh>/Ren1<tm1Tkh> PMID:15563565; Ren1<tm1Afu>/Ren1<tm1Afu> PMID:10617578; Ren1<tm1.2Sig>/Ren1<tm1.2Sig> PMID:19822797
- Mtss1 (MTSS I-BAR domain containing 1): Mtss1<tm1Pla>/Mtss1<tm1Pla> PMID:21406566
- Col4a1 (collagen, type IV, alpha 1): Col4a1<tm1.1Ics>/Col4a1<tm1.1Ics> PMID:26260163
- Scarb2 (scavenger receptor class B, member 2): Scarb2<tm1Psa>/Scarb2<tm1Psa> PMID:12620969
- Slc14a2 (solute carrier family 14 (urea transporter), member 2): Slc14a2<tm1Raf>/Slc14a2<tm1Raf> PMID:15829709
- Avpr2 (arginine vasopressin receptor 2): Avpr2<tm1Jwe>/Avpr2<+> PMID:11104789
- Uox (urate oxidase): Uox<tm1Bay>/Uox<tm1Bay> PMID:11316859; Uox<in>/Uox<in> PMID:11474184
- Col4a4 (collagen, type IV, alpha 4): Col4a4<m1H>/Col4a4<m1H> PMID:31892712
- Adamts1 (ADAM metallopeptidase with thrombospondin type 1 motif 1): Adamts1<tm1Hku>/Adamts1<tm1Hku> PMID:10811842
- Npr3 (natriuretic peptide receptor 3): Npr3<tm1Unc>/Npr3<tm1Unc> PMID:10377427; Npr3<tm1Unc>/Npr3<+> PMID:10377427
- Hsd11b2 (hydroxysteroid 11-beta dehydrogenase 2): Hsd11b2<tm1Yko>/Hsd11b2<tm1Yko> PMID:10074485
- Scube3 (signal peptide, CUB domain, EGF-like 3): Scube3<m1Mhda>/Scube3<m1Mhda> PMID:27815347
- Cln3 (CLN3 lysosomal/endosomal transmembrane protein, battenin): Cln3<tm1Blda>/Cln3<tm1Blda> PMID:20219947
- Cldn2 (claudin 2): Cldn2<tm1Muto>/Cldn2<tm1Muto> PMID:20385797
- Grn (granulin): Grn<tm1.1Aidi>/Grn<tm1.1Aidi> PMID:30271659
- Glis2 (GLIS family zinc finger 2): Glis2<tm1Amj>/Glis2<tm1Amj> PMID:18227149
- Gm26330 (predicted gene, 26330): Gm26330<em1Liuq>/Gm26330<em1Liuq> PMID:37329887
- Slc12a3 (solute carrier family 12, member 3): Slc12a3<em4Gpt>/Slc12a3<em4Gpt> PMID:36370249; Slc12a3<em3Gpt>/Slc12a3<em4Gpt> PMID:36370249
- Clcnka (chloride channel, voltage-sensitive Ka): Clcnka<tm1Suc>/Clcnka<tm1Suc> PMID:9916798
- Agt (angiotensinogen): Agt<tm1Afu>/Agt<tm1Afu> PMID:11606482; Agt<tm1Afu>/Agt<tm1Afu> PMID:9507198
- Slc16a10 (solute carrier family 16 (monocarboxylic acid transporters), member 10): Slc16a10<m1Ingm>/Slc16a10<m1Ingm> PMID:23045339
- Kctd1 (potassium channel tetramerisation domain containing 1): Kctd1<Mhdahst014>/Kctd1<+> PMID:28818080
- Avp (arginine vasopressin): Avp<tm1Hari>/Avp<+> PMID:19297548; Avp<tm1Lja>/Avp<+> PMID:14660745
- Gdf15 (growth differentiation factor 15): Gdf15<tm1Sjl>/Gdf15<tm1Sjl> PMID:23986522
- Bsnd (barttin CLCNK type accessory beta subunit): Bsnd<tm1Suc>/Bsnd<tm1Suc> PMID:21593186; Bsnd<tm1.1Suc>/Bsnd<tm1.1Suc> PMID:21593186
- Cyp11b2 (cytochrome P450, family 11, subfamily b, polypeptide 2): Cyp11b2<tm2Hsk>/Cyp11b2<tm2Hsk> PMID:18039983
- Slc2a9 (solute carrier family 2 (facilitated glucose transporter), member 9): Slc2a9<tm1.2Thor>/Slc2a9<tm1.2Thor> PMID:19706426
- Slc12a1 (solute carrier family 12, member 1): Slc12a1<tm1Tkh>/Slc12a1<tm1Tkh> PMID:10779555; Slc12a1<urehr3>/Slc12a1<urehr3> PMID:17264314; Slc12a1<urehr3>/Slc12a1<urehr3> PMID:20219826
- Agtrap (angiotensin II, type I receptor-associated protein): Agtrap<Gt(XE129)Byg>/Agtrap<Gt(XE129)Byg> PMID:20093357
- Umod (uromodulin): Umod<tm1Kuma>/Umod<tm1Kuma> PMID:15522986; Umod<Urehd1>/Umod<+> PMID:17264314; Umod<urehr4>/Umod<urehr4> PMID:19692485; 2 more
- Upk2 (uroplakin 2): Upk2<tm1Tsun>/Upk2<tm1Tsun> PMID:15611339
- Oit3 (oncoprotein induced transcript 3): Oit3<tm1Zgh>/Oit3<tm1Zgh> PMID:22306318
- Arhgdia (Rho GDP dissociation inhibitor alpha): Arhgdia<tm1Ytk>/Arhgdia<tm1Ytk> PMID:10498891
- Cep290 (centrosomal protein 290): Cep290<Gt(CC0582)Wtsi>/Cep290<Gt(CC0582)Wtsi> PMID:24946806
- Fbn1 (fibrillin 1): Fbn1<Tsk>/Fbn1<+> PMID:1433576
- Scd1 (stearoyl-Coenzyme A desaturase 1): Scd1<ab-2J>/Scd1<ab-2J> PMID:10854228
- Pttg1 (pituitary tumor-transforming gene 1): Pttg1<tm1Sme>/Pttg1<tm1Sme> PMID:12626748
- Wnk4 (WNK lysine deficient protein kinase 4): Wnk4<tm1Pfi>/Wnk4<tm1Pfi> PMID:22550170
- Bbs10 (Bardet-Biedl syndrome 10): Bbs10<tm1.2Vmar>/Bbs10<tm1.2Vmar> PMID:26273430
- Fxyd4 (FXYD domain-containing ion transport regulator 4): Fxyd4<tm1Grt>/Fxyd4<tm1Grt> PMID:12167609
- Bcat2 (branched chain aminotransferase 2, mitochondrial): Bcat2<tm1.2Clyn>/Bcat2<tm1.2Clyn> PMID:17767905
- Nedd4l (neural precursor cell expressed, developmentally down-regulated gene 4-like): Nedd4l<tm1.2Blyg>/Nedd4l<tm1.2Blyg> PMID:18524855; Nedd4l<andi>/Nedd4l<andi>
- Slc38a2 (solute carrier family 38, member 2): Slc38a2<em1Zhxy>/Slc38a2<em1Zhxy> PMID:36722887
- F2r (coagulation factor II thrombin receptor): F2r<tm1Ajc>/F2r<tm1Ajc> PMID:25460576
- Insl5 (insulin-like 5): Insl5<tm1Imad>/Insl5<tm1Imad> PMID:22822165
- Cdk4 (cyclin dependent kinase 4): Cdk4<tm1Bbd>/Cdk4<tm1Bbd> PMID:10319860
- Slc4a5 (solute carrier family 4, sodium bicarbonate cotransporter, member 5): Slc4a5<tm1.1Boet>/Slc4a5<tm1.1Boet> PMID:22082831
- Col4a3 (collagen, type IV, alpha 3): Col4a3<tm1Jhm>/Col4a3<tm1Jhm> PMID:8947561
- Trpv5 (transient receptor potential cation channel, subfamily V, member 5): Trpv5<tm1Bind>/Trpv5<tm1Bind> PMID:14679186; Trpv5<m1Btlr>/Trpv5<m1Btlr>; Trpv5<Hcalc1>/Trpv5<Hcalc1> PMID:23383183

Phenotype: polyuria
increased volume of urine produced and excreted
Identifier: MP:0001762
Synonyms: diuresis; increased urine output; increased urine volume
Parent terms: is a abnormal urination
